microRNA set: negative regulation of neuroblast proliferation (GO:0007406)
Species: Rattus norvegicus
Database: miEAA, GO Annotations indirect mature

microRNAs (11):
rno-miR-206-3p, rno-miR-134-5p, rno-let-7d-5p, rno-miR-34a-5p, rno-miR-30a-5p, rno-miR-181a-5p, rno-miR-10b-5p, rno-miR-30b-5p, rno-miR-124-3p, rno-miR-30c-5p, rno-miR-376b-5p
